# Intellectual disability-epilepsy-extrapyramidal syndrome

Organism: Homo sapiens
Source: Orphanet rare diseases and associated genes

A rare genetic neurological disorder characterized by hypotonia, delayed motor development, dyskinesia of the limbs, intellectual disability with impaired speech development, seizures, autistic features, stereotypic movements, and sleep disturbance. Onset of symptoms is in infancy. Bilateral abnormalities in the putamen on brain MRI have been reported in some patients.

Associated genes (1):
- DEAF1 (DEAF1 transcription factor): disease-causing germline mutation(s), PMID:26048982

Identifier: ORPHA:468620
Parent terms: is a Rare syndromic intellectual disability without multiple congenital anomalies/dysmorphic syndrome
